GO term: regulation of lysosome organization
Species: Bos taurus
Database: Gene Ontology annotations
Description: Any process that modulates the frequency, rate or extent of lysosome organization.
Identifier: GO:1905671
Synonyms: regulation of lysosome organisation
Parent terms: is a regulation of vacuole organization
Regulates: regulates lysosome organization
Child terms with annotated genes: negative regulation of lysosome organization (3); positive regulation of lysosome organization (5)
Aspect: biological process
Evidence codes: IEA electronic annotation; ISS sequence or structural similarity

Genes annotated directly (3):
- LAPTM4B (lysosomal protein transmembrane 4 beta): involved in, ISS
- TFEB (transcription factor EB): involved in, IEA
- MTOR (mechanistic target of rapamycin kinase): involved in, IEA

Further genes annotated to more specific terms (7):
MCOLN1, FLCN, PPP3CB, FNIP1, GABARAP, STING1, GRN
